antioxidant activity
Drosophila melanogaster, Gene Ontology annotations

Inhibition of the reactions brought about by dioxygen (O2) or peroxides. Usually the antioxidant is effective because it can itself be more easily oxidized than the substance protected. The term is often applied to components that can trap free radicals, thereby breaking the chain reaction that normally leads to extensive biological damage.

Identifier: GO:0016209
Parent terms: is a molecular_function
Child terms with annotated genes: peroxidase activity (43); superoxide dismutase activity (4); thioredoxin-disulfide reductase (NADPH) activity (4); sulfiredoxin activity (1); glutathione dehydrogenase (ascorbate) activity (4)
Aspect: molecular function
Evidence codes: IDA direct assay; IEA electronic annotation; NAS non-traceable author statement

Genes annotated directly (2):
- Trxr1 (Thioredoxin reductase 1): enables, NAS PMID:11525742; IDA PMID:11877442; NAS PMID:12539239; IEA
- Sod2 (Superoxide dismutase 2 (Mn)): enables, NAS PMID:12539239

Genes annotated directly: enables, IEA (10):
- CG12896 (uncharacterized protein)
- Dld
- Prx1 (Peroxiredoxin 1)
- Prx2 (Peroxiredoxin 2)
- Prx3 (Peroxiredoxin 3)
- Prx4 (Peroxiredoxin 4)
- Prx6a (Peroxiredoxin 6a)
- Prx6b (Peroxiredoxin 6b)
- Prx6c (Peroxiredoxin 6c)
- Trxr2 (Thioredoxin reductase 2)

Further genes annotated to more specific terms (45):
Pxt, Pxn, CatB, Cat, Pxd, Srx, GstE7, Mgstl, GstO3, GstO1, CG4511, Gtpx, dj-1beta, Sesn, GstT1, GstS1, cd, Clic, GstO2, GstT2, GstE6, Prx5, CG33178, GstT3, CG42331,
Rsod, CG10211, Duox, DJ-1alpha, GstD2, Irc, Sod1, SelT, Sod3, Gpxl, GstD11, GstT4, cysu, glob1, se, GstE10, GstD1, GstD8, CG33177, CG4009
